Gene set: papillary cystadenocarcinoma
Species: Homo sapiens
Database: Harmonizome dataset DISEASES Text-mining Gene-Disease Association Evidence Scores
Description: A cystadenocarcinoma that derives_from epithelial cells originating in glandular tissue, with cysts and papillary endophytic projections. (Human Disease Ontology, DOID_3110)
Set type: disease
Association: gene-disease associations from automated text-mining of biomedical literature
Measurement: association by text-mining

Genes (24):
- BPIFA1 (BPI fold containing family A member 1)
- KRT7 (keratin 7)
- MAML2 (mastermind like transcriptional coactivator 2)
- KRT20 (keratin 20)
- FSCN3 (fascin actin-bundling protein 3)
- FSCN2 (fascin actin-bundling protein 2, retinal)
- PIP (prolactin induced protein)
- FSCN1 (fascin actin-bundling protein 1)
- VCL (vinculin)
- SPARC (secreted protein acidic and cysteine rich)
- ELP1 (elongator acetyltransferase complex subunit 1)
- AFP (alpha fetoprotein)
- KITLG (KIT ligand)
- SERPINH1 (serpin family H member 1)
- ABCC3 (ATP binding cassette subfamily C member 3)
- CA9 (carbonic anhydrase 9)
- PAX2 (paired box 2)
- LTF (lactotransferrin)
- SPP1 (secreted phosphoprotein 1)
- TOP1 (DNA topoisomerase I)
- MUC1 (mucin 1, cell surface associated)
- MB (myoglobin)
- KLK3 (kallikrein related peptidase 3)
- CSN1S1 (casein alpha s1)
